PMC9013323-13577 2022 685 MOESM7 ESM.docx-5-HIC1 HIC1
Homo sapiens, Enrichr library Rummagene transcription factors

Study: PMC9013323
Set type: gene sets mined from supplementary tables of open-access papers
Resource: https://rummagene.com/

Genes (53):
ATL2 AXL BCAT2 BRD4 CNOT3 COLEC12 CPD DNAJB1 DYRK1B GAREM1 GTPBP3 ILF3 ITGB4 KANK2 KCNJ2 KCTD2 KIF1C KSR1 LSM14A MAP2K7 MAP3K3 MIMS1 MRI1 MRPL45 MYOCD
NDUFS7 POU2F2 PRMT1 PTBP1 PXDN RAB8A RELCH SERPINB8 SHFL SLC2A4 SLC5A6 SLFN5 SUGP2 TAF4B TMEM143 TSEN54 TWSG1 UBE2Z UHRF1 USP14 WSB1 ZNF274 ZNF493 ZNF557 ZNF558
ZNF600 ZNF607 ZNF880
